Organism: Xenopus tropicalis
Source: Alliance of Genome Resources disease annotations
Evidence codes: IEA electronic annotation

Associated genes (1):
- spns2 (spinster homolog 2): implicated via orthology, IEA based on SPNS2 (Hsa)

Disease: autosomal recessive nonsyndromic deafness 115
An autosomal recessive nonsyndromic deafness characterized by onset in early childhood of severe sensorineural hearing impairment that has material basis in homozygous or compound heterozygous mutation in the SPNS2 gene on chromosome 17p13.2.
Identifier: DOID:0111643
Synonyms: autosomal recessive deafness 115; DFNB115; hearing loss, autosomal recessive 115; SPNS2-related condition
Parent terms: is a autosomal recessive nonsyndromic deafness
